GO term: Swi5-Sfr1 complex binding
Species: Schizosaccharomyces pombe
Database: Gene Ontology annotations
Description: Binding to a Swi5-Sfr1 complex.
Identifier: GO:1905334
Synonyms: Sae3-Mei5 complex binding
Parent terms: is a protein-containing complex binding
Aspect: molecular function
Evidence codes: EXP inferred from experiment; IDA direct assay; IPI physical interaction

Genes annotated directly (2):
- dmc1 (RecA family recombinase DMC1): enables, IPI with sfr1 PMID:16921379; EXP PMID:39340300
- rad51 (RecA family recombinase RAD51): enables, IPI with sfr1 PMID:16921379; IDA PMID:22405003; EXP PMID:39340300
